# ZNF541 human tf ARCHS4 coexpression

Organism: Homo sapiens
Source: Enrichr library ARCHS4 TFs Coexp
Set type: genes whose expression correlates most with the named gene across public RNA-seq samples
Resource: http://amp.pharm.mssm.edu/archs4

Genes (299):
DNAJC4, ANHX, ZDHHC19, RNASE11, RP11-24M17.5, CPAP, HSPA4L, FNDC8, GOLGA6L22, SPATA31D4, AKAP4, DRICH1, C14orf39, TBC1D3P1, RP11-360D2.1, BPIFA3, TSSK1B, TMPRSS4, LRRC74A, CTB-134H23.2, TOPAZ1, TSSK6, ADAM6, RP13-254B10.1, TBC1D28,
TXNDC2, GOLGA6L2, AC130709.1, MEIOC, OR2H1, VN1R32P, NT5C1B, ODF1, U51561.1, TPPP2, RGPD3, FAM153A, CRISP2, NUTM1, CCDC63, TPD52L3, PRM3, TBC1D3G, DMRTB1, KRT18P55, MARCHF10, RP11-384K6.6, GARIN3, SLCO6A1, RP11-266L9.3,
RP11-160C18.2, HSF5, C16orf78, RNF17, GOLGA2P6, TEX55, UBQLNL, C18orf63, ODF2, RP11-403F21.4, PRR30, IQCF4P, C22orf46P, GGN, SPATA32, RP11-483E23.2, SMCP, C20orf141, PLCZ1, C21orf140, GOLGA6L10, GARIN2, TNP2, PHF7, GOLGA8F,
HLA-F, AP2A1, SPATA31D1, GIGYF2, YBX2, HOMER2P2, ANKRD30BP3, NPIPB4, RP11-727F15.14, DUSP21, TBC1D26, RP11-294C11.11, RP11-798K23.3, HOMER2P1, UBL4B, RP11-848G14.5, SPATA31D5P, LELP1, RP11-613H2.1, SLFNL1, TEX12, KLHL10, RP11-526D8.7, CCDC73, PRM1,
PRSS37, GOLGA6C, FAM186A, SMC1B, SPATC1, RNF151, SPEM2, AC004987.9, RP11-578F21.4, TSSK2, BOD1L2, TRIM17, SPZ1, SYCP1, TNP1, ZNF513, H1-9P, CYP11B1, GOLGA6L6, TRIM42, TBATA, CCDC196, HNRNPLP2, ACTL7A, SPATA31C2,
SOX30, ETNK2, C3orf22, SPATA31D3, FSCB, GTSF1L, AL356053.1, GOLGA6L5P, CAPZA3, FBXO39, EIF4BP8, SUMO1P1, RP11-566K19.5, GOLGA6L7, SPATA31E1, CCDC136, HSPA1L, COL6A5, AKAP1, ZDHHC23, SPACA4, ACTRT2, SAXO1, ADAD1, WDR87,
UBE2U, CTD-2008P7.6, RNF148, RP11-98J23.1, DCAF1, CLK2P1, SOHLH1, FUNDC2P2, LMNTD2, ANKRD26P1, CCDC54, RP5-860F19.8, ZSWIM9, H1-7, C20orf173, SPATA31F1, PROCA1, PCSK4, DDX4, FAM238B, PRNT, SPATA3, TMCO5A, MEIKIN, FKBP6,
TEX38, MAEL, MROH2B, RP11-244K5.6, TEX56P, ELOA2, C10orf62, SPATA31F2P, DMRTC2, PIWIL1, TMEM191A, STK31, RP11-1023L17.2, GOLGA8T, TSPAN16, ACKR5, CST13P, MROH5, RP11-114H24.2, TUBA3D, TDRD15, C5orf47, FAM217A, LOXHD1, ACSBG2,
GARIN4, SPATA31A5, GARIN6, SPATA31A1, GOLGA6D, SLC6A10P, GOLGA6L3P, STPG3, TSKS, IZUMO4, CTAGE1, ALMS1, TBC1D3, RNF133, TDRD6, DNAJB8, CATSPERZ, TTLL8, GTF2IP12, C16orf82, RNASEH1P2, SPMIP4, TEX44, EVX2, GARIN1A,
GOLGA8G, TCP11, AXDND1, NSUN4, OR11K1P, CABYR, CALR3, TMEM191C, PPP1R2C, ACTL7B, CLPB, SH3GL3, CFAP144P1, NUPR2, LRTM3, RP11-632K20.6, MS4A14, SPATA31C1, AC004381.6, RP11-249L12.1, PRM2, GTF2IP20, SEPTIN4, PGK2, RP11-486O13.5,
RAB11FIP5, RAD21L1, CABS1, CTA-246H3.8, GOLGA8O, GARIN5B, SPO11, RP11-100G15.12, CBY2, GARIN1B, HSFY2, INCA1, TMCO5B, ANKRD53, CIMAP1D, RP11-402G3.5, RGS22, FAM187B, C10orf120, GOLGA6B, OR7E101P, C2orf78, SPPL2C, RAD51AP2, DBIL5P,
RP11-104H15.12, RP11-404K5.2, CH507-42P11.2, TBC1D3B, UBQLN3, AKAP3, CCDC185, CCDC188, SPEM1, MAJIN, SMKR1, SPANXN2, RP11-457D20.2, CCDC187, AL121578.7, PRSS58, KIF2B, RP11-527L4.9, EVX1, RP11-1379J22.7, RP11-91K8.4, SRRM5, SLC25A31, CDK11A
